Organism: Homo sapiens
Source: Harmonizome dataset DrugBank Drug Targets
Set type: drug
Association: protein-drug associations by manual literature curation
Measurement: association by literature curation

Genes (11):
ALB, SLCO1B1, HMGCR, SLCO1B3, ABCB11, SLCO1A2, ABCC4, SLCO2B1, SLC7A11, ABCG2, ABCC1

Gene set: Rosuvastatin
Link: http://www.drugbank.ca/drugs/DB01098
